Organism: Homo sapiens
Source: Enrichr
Each entry lists proteins located in a subcellular compartment.

## Postsynaptic actin cytoskeleton
Genes: SRC, GRIN2B, ROCK1, CTTN, BDNF, POU3F4, DBN1

## Postsynaptic cytosol
Genes: ADCYAP1, MB, REL, CACTIN, EMC7

## pICln-Sm protein complex
Genes: SNRPD3, SNRPD2, SNRPD1, SNRPF, SNRPE

## Protein C inhibitor-thrombin complex
Genes: THBD, SERPINC1, SERPIND1, VTN, SERPINA5

## Protein histidine kinase complex
Genes: VIPR1, CMPK2, SUCLG2, NME1, NME2

## Prothylakoid
Genes: TERC, ALB, PIF1, TRNT1, DECR1

## Radial spoke stalk
Genes: AKAP1, RSPH3, PHF12, DPY30, CALM2, CALM3, CALM1

## Rhabdomere membrane
Genes: MADD, ESCO2, RAB11A, AMPH, TP63

## Rhabdomere microvillus
Genes: ARHGDIA, MSN, RHO, WAS, AMPH, VCL

## Rhp55-Rhp57 complex
Genes: RAD51, RAD52, SMARCA1, ATRX, CHEK2, SWI5, SMARCA2, SMARCA4

## SC5b-7 complex
Genes: SERPINC1, DIABLO, APOA1, APOA2, CLU, LPA, VTN

## SCF-Cdc4 ubiquitin ligase complex
Genes: FBXW7, CUL2, ELOC, FLI1, RBX1, SKP1

## SOSS complex
Genes: EXO1, APLP1, XRCC6, INTS3, INIP, NABP2, IGF1R

## SREBP-SCAP complex
Genes: INSIG1, SCAP, HMGA1, FOXM1, DECR1

## Shc-EGFR complex
Genes: EGF, TBK1, IFI27, IRF3, IFIT1

## Spectrosome
Genes: SHH, PIWIL4, KIT, RAB11A, APCDD1, PIWIL1, LGALS7, LGALS7B

## Sperm connecting piece
Genes: BRDT, PPP3R2, DPY19L2, PPP3CC, SPATA6

## AnxA2-p11 complex
Genes: TLR2, ANXA2, PCSK9, DDX41, S100A10, TLR4, LDLR, MIR7-3HG

## Ascospore wall
Genes: PIGC, PIGA, PIGQ, PYDC1, SPRR1B, GCN1

## Astrocyte end-foot
Genes: KCNJ10, DAG1, DNTT, GFAP, AQP4, AGRN

## Azurophil granule membrane
Genes: CD63, DYSF, FLOT1, CTSG, CD68

## BAD-BCL-xl complex
Genes: PPP1CC, BECN1, BAD, WASF1, GCK

## BRCA1-Rad51 complex
Genes: DAXX, ATRX, ATM, BRCA1, POU3F2

## BtuCD complex
Genes: CDR1, MGAM, SLC25A1, ABCB1, ABCC8, WDTC1

## Capitate projection
Genes: NCR3, CRB1, FICD, BSG, EPS15, SLC1A5, TNFRSF14

## Casparian strip
Genes: GLS2, CMAS, RRAGC, COPS3, ITGA2, CASP1, GLS, GUSB

## Cdc50p-Drs2p complex
Genes: GGA2, ARFGAP1, NSF, CDKN2A, ARF1, DVL1, MOGS, GGA1

## Cell hair
Genes: NOTCH1, CHL1, SYP, KRT8, ENO2

## Cell trailing edge membrane
Genes: RHOA, TF, HSP90AA1, CMAS, SDC1

## Chloroplast thylakoid lumen
Genes: SFTPB, PPIA, FKBP2, PRDX5, DECR1, SCX

## Chromosome segregation-directing complex
Genes: PPP1R8, LPP, IFNL1, PGPEP1, LYZ, DNM2, IL2

## Ciliary inversin compartment
Genes: INVS, NIN, NEK8, ANKS6, NPHP3

## Ciliary necklace
Genes: XK, INVS, NPHP1, SERPINE2, NEK8, NPHP3, FOS, NPHP4

## Ciliary neurotrophic factor receptor complex
Genes: CNTFR, CNTF, DYSF, CANX, F11R, TYK2, JAK1, SNCA

## Ciliary pocket membrane
Genes: IGF2R, TF, LAMP2, LAMP1, RAB5A, RAB11A, APOL1, RAB7A

## Cleavage body
Genes: CBS, CPSF2, DDX1, CSTF2, PML

## Cyclin K-CDK12 complex
Genes: FANCI, JAG2, CDK12, CDK13, ATR

## Cyclin K-CDK13 complex
Genes: FANCI, JAG2, FANCD2, CDK13, ATR

## Cytoskeletal calyx
Genes: ARPC1A, SERPINB10, CYLC1, CCIN, CYLC2, DNM2, ACTRT2

## DBIRD complex
Genes: CTSB, HSD11B2, CALB1, CCAR2, TMEM11, ZNF326


Collection: Jensen COMPARTMENTS
